Organism: Homo sapiens
Source: Enrichr library BioPlanet 2019
Set type: genes taking part in a curated pathway
Resource: https://tripod.nih.gov/bioplanet/

Genes (39):
- CDK1 (cyclin dependent kinase 1)
- FGF1 (fibroblast growth factor 1)
- FGF10 (fibroblast growth factor 10)
- FGF16 (fibroblast growth factor 16)
- FGF17 (fibroblast growth factor 17)
- FGF18 (fibroblast growth factor 18)
- FGF19 (fibroblast growth factor 19)
- FGF2 (fibroblast growth factor 2)
- FGF20 (fibroblast growth factor 20)
- FGF22 (fibroblast growth factor 22)
- FGF23 (fibroblast growth factor 23)
- FGF3 (fibroblast growth factor 3)
- FGF4 (fibroblast growth factor 4)
- FGF5 (fibroblast growth factor 5)
- FGF6 (fibroblast growth factor 6)
- FGF7 (fibroblast growth factor 7)
- FGF8 (fibroblast growth factor 8)
- FGF9 (fibroblast growth factor 9)
- FGFR1 (fibroblast growth factor receptor 1)
- FGFR2 (fibroblast growth factor receptor 2)
- FGFR3 (fibroblast growth factor receptor 3)
- FGFR4 (fibroblast growth factor receptor 4)
- FRS2 (fibroblast growth factor receptor substrate 2)
- FRS3 (fibroblast growth factor receptor substrate 3)
- GRB2 (growth factor receptor bound protein 2)
- HRAS (HRas proto-oncogene, GTPase)
- KL (klotho)
- KLB (klotho beta)
- KRAS (KRas proto-oncogene, GTPase)
- MAP2K1 (mitogen-activated protein kinase kinase 1)
- MAP2K2 (mitogen-activated protein kinase kinase 2)
- MAPK1 (mitogen-activated protein kinase 1)
- MAPK3 (mitogen-activated protein kinase 3)
- NRAS (NRAS proto-oncogene, GTPase)
- PTPN11 (protein tyrosine phosphatase non-receptor type 11)
- RAF1 (Raf-1 proto-oncogene, serine/threonine kinase)
- SHC1 (SHC adaptor protein 1)
- SOS1 (SOS Ras/Rac guanine nucleotide exchange factor 1)
- YWHAB (tyrosine 3-monooxygenase/tryptophan 5-monooxygenase activation protein beta)

Gene set: FRS2-mediated cascade
